Organism: Homo sapiens
Source: Harmonizome dataset DepMap CRISPR Gene Dependency
Set type: cell line
Association: gene-cell line associations by sensitivity of cell line to gene knockdown
Measurement: relative cell proliferation

Genes (1473):
GP5, FPR1, ZNF805, BROX, TPRG1, IFNE, TSPAN8, CNOT8, GAS2L3, VASH2, ZSCAN4, ZNF664, RTP2, DTWD1, DECR2, SLC2A2, HEBP1, ZNF7, AKR1E2, COLQ, PRR5, OXCT1, ZNF16, GNG12, FAAH2,
ZNF250, MAP3K8, WDR53, MCHR2, RAP2C, SNX13, METTL18, ENDOU, RLIG1, ADH4, CCDC166, CRYGS, FAM131A, HTR6, CD164L2, SLURP2, APOBEC4, SDF4, SLC51A, SPMIP10, BGN, LAMP1, APOL6, SERPINA11, SLC10A6,
OSTF1, PRG3, MTHFD2L, NAALAD2, LPAR4, CYP11B2, DNAJB14, COL28A1, LIPH, ZNF251, GSTO2, PABPC3, TIGAR, GHRHR, PCDHA6, ERG28, ACTA2, CYP39A1, PTH, NKD2, DEFB123, ZNF2, CPTP, PBDC1, LRRC14,
ZNF654, ZNF182, NOXRED1, ASB14, TNFSF10, KCNK1, PIGR, CRLF1, GUCA2B, AKR1C4, MCCC1, DGAT1, OTUD4, C8orf48, TRAPPC3L, PNLIP, PLA2G2A, MAFA, TMEM212, ANXA1, ADRA2C, C5orf22, SLC33A2, RAPSN, HPRT1,
SLC25A53, KCNMB2, ADGRA1, OPRL1, KRT25, TET2, MAGEA4, CMAS, PIGF, ZNF287, HOXC12, TMEM106B, KDF1, CSN2, THPO, GPRC5A, DCDC2B, ANXA2, AP3S2, TNP1, PSORS1C1, PECR, ARMC2, SERPINI2, FAM24B,
MUSTN1, STAMBPL1, HEPH, CORT, KCNIP4, ZNF512, FSIP1, GML, CREB3L1, ASB13, IFI6, PRSS37, FAM43A, IGFBP5, AADACL4, ACP5, KCNIP1, NAP1L3, IL25, ZNF684, CLDN16, SHBG, KLK2, AP4M1, CLBA1,
LRRC15, ZNF878, TSPAN18, TMEM221, SPRR3, PPP3CA, HIGD1C, ZNF480, SLC38A4, NOTCH3, RGS1, ZNF300, LAMP5, NPHS2, PDGFRL, C1QL4, SPATA21, SHANK1, ADGRG2, MZB1, LGR6, TRIM60, IL33R, CDK5R2, PKIA,
ANXA10, ACY1, PPFIBP1, AP2A1, TNFRSF13B, IL17A, TOLLIP, SMAP2, GDNF, HTR3C, ALPI, STON1, CTSO, NR1D2, RFPL2, MAT1A, CAPN2, AVPI1, ETV4, ANKH, RAB11FIP3, ZNF304, CHRD, TASOR2, LRRC63,
CNIH3, LIPA, KLK13, C8orf82, CHST2, TEKT3, TOP1MT, STX3, SOAT2, UGT3A1, MAN2C1, CCNB2, PDE1B, PLGRKT, A1CF, EML1, OSBPL1A, TAS1R2, C7, WDR19, PCDHGB7, EFCAB3, ZNF707, SLC35E2B, KLHL17,
TMEM52, CBLB, MAPKAPK3, SERTM1, ZNF839, LEP, F11, SETD4, CNTN1, PIPOX, GRAMD2B, TNFSF8, SH3BGRL3, RAB27B, TRPC5, ZDHHC19, ADGRF5, IFT20, WFDC13, CCR9, GSG1, OTUD3, FAM131C, FBXL22, OTUD6A,
LY6H, CISD2, ZNF696, NEU4, HMOX1, TRAPPC6B, KPLCE, RCHY1, ARSL, MCOLN2, CAPG, TPD52L3, RCAN2, ZNF534, HBP1, CFAP107, ANKRD33, GPR173, ATXN3, ZNF107, ADGRB1, LRRC10, BCL2L14, CYBA, NKX3-1,
CEACAM5, ZFP2, GPNMB, TCEA2, ZNF140, IFNA16, CLIC2, RANBP6, ZNF586, ZNF184, CFAP96, ZNF180, GPR143, ZMYND10, ZNF69, SAMD11, DOK1, B4GALT2, SPG7, MELTF, RTL4, ADCK5, ZNF398, GNE, CPSF7,
MAGEE1, MPPED1, PLEKHO1, SERPINE3, EXTL1, PBK, HMCES, STX11, ATP6V0A1, PICALM, SPINK6, SLC45A4, PRRG3, PCNX2, GAL3ST2, KRT72, MIA3, FHDC1, ZNF318, PAQR7, PTP4A3, MICU3, RGS17, DEFB125, RNF2,
WFIKKN1, DRAXIN, ICOSLG, ADAM7, PPP1R17, BTG4, CCR7, RAPGEF3, TMEM169, SLURP1, ZNF267, DYSF, MTFR2, CCL19, KLHL6, KRT26, TBC1D21, IL22RA1, ZBBX, TM4SF1, KRT73, SCNN1D, SYT14, EGFLAM, TSEN15,
SERINC2, MCTP2, MINAR1, PYCR3, LARP7, GFUS, ARX, NAGA, CHDH, DBNDD1, MROH6, MC1R, CCDC127, TMEM44, USP28, CMC4, TECPR1, ANKRD22, DCBLD1, IL13, ZNF514, ORM2, TMEM51, YWHAB, TMEM276,
MAL, PIK3CB, FAM47A, BCL2L10, MSGN1, SEC16B, NMU, EXD1, PDGFA, C6orf62, SLC6A19, FOXH1, OTOF, MREG, LURAP1, ZFP41, LCN12, FBXL16, CCHCR1, GMCL1, ZNF155, PRLR, ZNF682, GPR55, KRT1,
CMTM2, TMEM35A, CLEC3B, MAPK15, COL24A1, STX7, LGALS1, KLLN, TAB2, NANOS2, XRRA1, CPN2, KCTD5, CCR8, HERC3, MYZAP, LRRC70, MAP3K21, TMEM121, LRRC49, RSPRY1, PHAF1, ZBTB7B, GHSR, RERE,
VAMP5, LYRM9, M6PR, TFG, CFAP57, SCRIB, PCDHGA3, ACTL7B, MAML1, NICN1, CHRM5, KDELR2, MRAP2, MPG, ACAP3, KRT6A, INSYN2B, CTHRC1, VPS8, GASK1A, GUCY2C, C1orf216, IL32, ZC3H11D, OFD1,
ITGB6, OCIAD1, ZCCHC12, TAFA2, AQP6, SLC25A33, LYPD2, KCTD16, INSL5, HES4, IQCF5, IKBKG, DALRD3, LYZ, ZNF439, ZNF846, NCF4, RAB19, CRY2, TEX26, DACH2, EPS15L1, CALML6, LARP1B, TIPE1,
AKT1, LRRC41, PTPRN, ABHD12B, CD48, GPT, CST2, FABP3, ACBD6, LYRM7, BST2, PTGES2, TBR1, GARIN4, ADAMTS8, P4HA2, NIPA1, HHIPL2, RBPJ, IL1RAPL1, CYP46A1, GLT8D1, CDKL4, DSPP, HERC5,
SFN, LIN28A, ABCB4, FBXO34, WFDC8, KIFC2, OPALIN, FAM43B, SEMG2, USHBP1, P2RY4, RMDN2, ADGRG6, DEFB126, SP100, CFHR2, SAXO2, LRRC2, AMHR2, KRT74, TTBK2, DNASE1L3, TBKBP1, TYW2, S100G,
ZBED3, TCEA3, LY6D, AK3, PRKCZ, ACBD7, ZDHHC7, ST6GAL1, TMEM82, SERPINB7, GCM1, SELENOS, FBLN2, DNAJC25, CALHM2, ESRP1, TAS2R60, SLFNL1, RHOBTB2, TSSK3, SCRT1, MAP3K7, CYP2C9, COL8A1, SPIN3,
PTDSS2, XCR1, WNT3A, TOB2, ZRANB1, TUBAL3, CES2, UTS2B, MDK, TMPRSS11B, MXRA5, PCDHA5, FGFBP2, ZNF436, RFESD, MLN, MROH9, ACYP1, TMEM63B, ANGEL1, CHD5, PRG2, LCN8, LRRC1, LRRFIP2,
PDIA6, SPARC, CELF1, RERG, GPATCH3, SMIM1, MFAP2, SLC51B, EPB41, POF1B, ATP6V1G2, SLC68A1, CAMK1D, ZNF512B, DNAH12, MGAT5B, IL9R, PLA2G15, GPRC5B, VPS35L, MAOA, PPP4R1, STARD4, PCSK9, TRIM77,
AMIGO2, RAB21, IFNW1, PCDHA9, MTFR1L, GIMAP6, RSPO3, HSPB7, CLEC12A, IL18R1, AIPL1, PPP1R1A, ATP10D, NRBP2, EID3, SERPINA1, HOXC6, MAPK8IP3, GPX3, ADK, CYP4V2, CRYGN, ZNF583, CHAC2, ATP5MC3,
ZNF81, ENTPD2, ST8SIA2, FKBP5, SSTR2, PITHD1, DEFB110, COQ8A, UGCG, GSDMD, KLHL31, CSF3, ANKRD12, NCS1, ACTN1, ZNF23, TARBP2, BSPRY, CCDC22, C5orf15, MTMR3, CLIC5, RBM6, ECPAS, UNKL,
TMPRSS11D, STK25, DNAJB4, SZRD1, CDH15, KCNK16, DCSTAMP, KRT34, GLI4, MLNR, APOA4, YY2, NET1, BTBD7, DTX4, CYTH3, NBL1, C8orf33, ADIPOQ, SLITRK4, GNGT1, KCNMB1, SOX21, ATOSB, IL22RA2,
KIAA1210, NEFM, MAN2A2, SPTLC2, KNDC1, KCNJ5, PLEKHG1, ZNF276, CAMSAP2, USP12, SLC4A3, SPATA33, RAD54B, ACTRT1, CATSPERQ, LSM14B, SPATA17, C12orf71, RIMS4, PRG4, GNAT2, SLC6A18, TUBA8, OPN1SW, GLMP,
GFI1B, CCDC24, KLF12, C8G, HP1BP3, FAM151B, ZNF610, CUZD1, MCU, TMEM87A, ADH7, RAB3C, RHPN1, EVL, KRT28, TTC24, TCERG1L, RFX8, CYP4F3, F7, TMEM39B, ACCS, ZBTB33, RANBP17, CERS1,
NPFF, UNCX, KLHL12, ARHGEF19, EYA3, KLHL38, TSHR, PERP, AS3MT, SLC49A3, FGB, SERPINB2, BAD, CDKN1B, STMN4, GIT1, FARP1, DSG2, CTNNAL1, SLC9A2, MON1B, GPRC5D, ATP6V1E2, MCOLN3, ADAM10,
KRTAP4-5, MATCAP2, CASP9, ABLIM3, STK31, GCFC2, SLC2A14, IL36R, DHRS11, ZNF547, TBC1D17, NMS, CLEC2L, FMO2, ZNF581, SDSL, BSX, NOVA2, PADI1, OTC, SUSD3, SNAP91, CABLES2, NHLRC4, TSPAN33,
PDZK1IP1, KLF6, GLB1L3, TMEM115, FTMT, MIEF2, CLCN4, CD3E, IFIH1, HADH, DYM, LSMEM2, LYG1, KCNRG, F10, PUSL1, DYRK3, ABCA3, CTDSPL, ACBD4, SMARCAD1, CCDC184, LCE6A, HORMAD2, CLEC1B,
EEF1D, MYOT, TEX46, GC, SIRPG, ACTRT3, MATN1, PMEL, BBS12, PLD1, TNFAIP2, LY6K, FRRS1L, TMEM87B, PPIC, SGTB, IGFL3, DCLK3, MEGF9, PFKP, SLC36A2, ZNRF2, ZDHHC22, PHF21B, PLEKHN1,
RGS6, TNK2, CYP2C18, KLHDC4, EIF2A, PSCA, RBL1, ANKLE1, THAP5, HSBP1L1, ASB9, GPCPD1, DOK3, NTF4, LOXL4, PCDHA3, NSG1, CCDC167, EVC2, ATG4D, TMTC4, GRAMD4, BCHE, PLD2, VEZF1,
MLIP, ALKBH1, PHF20, SPATS2, MUC20, ANKRD16, ACE2, AOX1, GTSF1, CDK20, LGSN, CSNK1G3, GALM, TAS2R43, HCN4, TLR3, COMMD5, PRRG1, TSLP, FLNB, ZNF843, PRPH, KNOP1, SPPL2C, PADI4,
RD3, TDRD1, TMEM234, MUC7, ZNF474, PRODH, RGL3, MFNG, PTHLH, SYNGAP1, DRD1, FBH1, SUSD4, OLFML2A, HCFC1R1, SLC17A1, AFM, CCDC93, SNAP29, LHPP, CCDC91, CCDC73, ODAPH, ZP1, DEFB121,
ZNF875, SOCS3, CFAP91, PER3, PRSS54, AP5Z1, ZBTB46, SFTPB, BBS9, CEP68, ENAM, RNF223, AHCYL2, BTBD16, IL36RN, DRD4, DUSP18, ZFP69B, PRDX3, RASD1, RSPO4, CDKN2B, NDST3, IL3, APOLD1,
ZNF91, TMEM42, ST14, SCAPER, ORC2, AKT1S1, EFCAB12, AVL9, LYZL6, TMEM204, GSAP, VAMP3, SLCO4C1, SPRY2, SHH, VPS9D1, ZC4H2, ATG16L1, KLHDC8B, GLDN, C10orf120, PPP2R2C, RNASE4, ZDHHC5, EIF2D,
PRELID2, PWWP3B, LY6E, PRR11, RAD54L, SLC2A4, PEBP4, POMT2, GJB4, EPB41L4A, CHIC1, IL31RA, RUFY1, ZNF511, TBC1D22A, DNAH5, CREG2, MMAA, HGF, MYL6, LIPN, ZNRF1, CD1B, ZNF709, AICDA,
AKAP12, GAS7, HOXC8, LARGE2, PPIB, NLRP13, BPGM, MMP23B, GTPBP1, ZNF225, E2F2, KY, ARL8A, FGF9, TMEM143, PABIR2, ALOX15B, PCYT1B, PANX3, MAGEB10, CDSN, DNAH6, SLC16A12, H2BC26, ENTREP2,
P2RX3, RAB39B, PDE4C, CYP11A1, SIGLECL1, NUGGC, B3GNT8, CCDC50, ABHD16B, LRRC24, RGS19, ABCC5, ZNF213, ERMAP, TEKT2, CCDC124, RASSF7, LTA, BAZ2A, KCNK2, LMF1, IFT43, NEK11, NPAS2, ARHGAP9,
TOP3B, TBX19, MYLK2, KRTAP29-1, BFSP2, DNAJC15, ADGRF4, DCLK1, EFNA1, FHL1, CAPN6, CD34, RPL39L, CDADC1, GPR3, ASB4, KCNH7, LURAP1L, ACP2, BDKRB2, CCDC181, ZNF844, HEXD, GJA4, YDJC,
RBM41, TRIP13, BEAN1, VSIG4, ARHGEF28, CPLX3, TMC1, DYNC1LI2, TSLIG2, SLC60A1, FLOT2, PEX10, FCHO2, TFEC, MICB, PDE6A, CFAP299, C11orf16, CTDSPL2, IFIT1B, SYT9, SMPDL3A, DDX53, CNTN2, C1RL,
ZBED2, CTPS2, ZBTB22, ETNK2, H4C5, CLEC6A, SLC9B2, HCRTR1, BLNK, C5orf47, PLEKHS1, FASLG, SAMD3, ABHD10, DRC3, ZNF483, TNF, TEX15, KCNIP3, RPS6KA1, PNMA5, RASL12, STRADB, OSBPL10, POMGNT2,
KRT76, SLA2, CCDC42, PTH2, BRSK1, SLC16A13, MAGEA10, CCL5, CRTAM, KHDRBS1, ABHD14A, HYAL3, DIPK1C, IFI27L2, FAM216B, SPATC1, RPRD2, AGXT2, SLC22A14, ARG1, ALPL, ALOX12, KLK1, HYI, C6orf52,
SPMIP9, GRK2, UGT2B11, FBXL6, GIPC1, CLC, CLEC2A, HDGFL1, PPP2R1B, KNCN, KRCC1, PDE6B, GOLGA5, HECTD3, WNK3, SLC52A2, LTF, SPACDR, RIMOC1, NIBAN2, TEKT4, SYNPO2, XG, CREB3L2, REG3A,
GJB3, GNG4, PLXNA4, GPIHBP1, KBTBD4, SIGLEC8, UAP1, MSLN, DVL1, NAB2, GBE1, ZNF613, CHRM1, REP15, GPAT3, C4orf33, CABS1, SAMD10, PHF13, RPUSD1, TEKT1, EPHX1, FAAH, NPFFR2, WIPF2,
CSGALNACT1, IL36A, LRRC34, ANKRD61, TAS2R5, PDLIM4, EPHB2, MLANA, HRH4, URGCP, POLH, TSBP1, APLNR, ZBTB8B, TRPV5, PEMT, ARID4B, LIM2, TP53, APOA5, CNOT6L, GADL1, GDF15, GNG2, BTG3,
GP1BB, SCGB2A2, ACTRT2, FKBP10, CLDN1, ANKRD13B, SEMG1, TNFRSF21, SAT2, SLCO1A2, MIB2, CPB1, LEMD2, ATP8B1, PRSS58, ZNF775, CKMT2, SENP5, CXXC4, DIPK1B, CEP104, TPP2, ASH2L, CTDSP2, ROM1,
CALU, RNF25, C5, KIF20B, KRTAP9-6, CCNG1, NSMF, PIGZ, ITSN1, ALOX15, FCGR2A, DNMT3A, TNKS2, HTATIP2, SEMA3E, RIN3, SSX1, SH3BP5L, PLCH2, CYP26B1, ZNF507, KDELR3, FLNC, STK4, CYP11B1,
LRIT1, USP18, GPR20, SPDYE4, KIAA0513, METTL26, NEK2, TM4SF4, SYT3, GPR108, PJA1, CIMAP1A, KRTAP20-1, ASPM, DPYSL4, CACNA1S, C1orf159, AQP9, IFNA14, LYLDT1, RNF183, HABP2, SKAP1, ATPAF1, TMEM141,
ZNF264, ZNF83, PBOV1, FEZ1, TTLL10, ISLR, CHKA, KIAA1549L, SCP2D1, C3orf38, SLC16A9, TCN2, XKR8, PLEKHG4B, PPEF2, PNLIPRP1, LIPK, CCDC172, LZTFL1, LMBRD2, FADS3, WASF1, SIRPB1, TRIML2, ZNF672,
FAM241B, NID2, DTD2, C1QTNF8, UBE2J2, LRRC18, COX8C, CDC25B, NOXA1, CCDC89, NAP1L2, NUP37, RO60, DMRT2, GYPA, DBX2, SYT10, DBN1, DAGLB, ZNF792, CLDN19, SLC39A4, PTGR1, MCC, MAP2K6,
PHYHIPL, UGT2B4, ZNF655, ENHO, ZSCAN31, LY75, OS9, NAPRT, MGST2, LIX1L, TM4SF19, PHETA2, NR1I2, SMARCA1, LACC1, HBM, KIAA0408, KNG1, GRAMD2A, GCG, GIGYF2, GNPDA1, BLOC1S1, ARHGEF9, PACSIN3,
RAP1GAP2, HSD17B6, MMP21, LGALS9, CRAT, NRG4, WFIKKN2, PRRT4, PGAP6, MICAL1, OLIG2, WEE2, OPN5, TNS2, BCDIN3D, MAP2K1, ARHGAP39, TMPRSS6, GPR161, DDX60L, AKAIN1, SZT2, LRRC73, LYG2, SLC25A38,
ATP2C2, ATP6V0E1, ZNF746, C12orf60, TMEM59L, LIN7C, MAIP1, RNF146, PABIR3, TNC, PLBD1, SVIP, LRRC46, RNF149, HYAL4, ABITRAM, C12orf75, AGO3, AKR1B1, FAM184B, SOX18, ADARB2, ALDH3A1, RAB42, DNAJC6,
INHA, PHF11, CHRM4, CDH16, FUT9, NCALD, GHR, PTPDC1, PRNP, CCL8, PCYOX1L, IFT27, STON2, GPER1, TNFSF18, VRTN, UCN3, OTOL1, BORCS8, ACTR3B, PRPF40B, PHF14, COMMD8, PODNL1, SLC35D4,
ACSM2A, TFAP2D, NSG2, GCHFR, DIRAS1, RANBP3L, TGOLN2, SORCS1, JUND, SEC31B, NRROS, ATL3, EVI2B, CLCN2, GPBAR1, SLC45A3, WDR41, TMPRSS4, POTED, CAMP, RNF128, ALOXE3, ZNF212, ANGEL2, PDE3A,
DNAAF11, CLRN1, KRTAP12-4, WDR90, EFNB1, FGFBP1, BLTP2, DDA1, TRAF2, SYNDIG1L, DCAF15, IFT70A, GCM2, TMEM222, CYLC1, PLB1, ZNF850, FSBP, RNF112, TRPA1, ANKEF1, NGRN, FGL2

Gene list: HCC70
cell line derived from Breast Carcinoma Tumour (Cell Model Passports, SIDM00673)
Link: https://depmap.org/portal/cell_line/ACH-000668
